ODAM (Homo sapiens): relations recorded in curated interaction databases

ODAM interacts with ADAM15 (IntAct/BioGRID) [PMID 32296183]; APP (BioGRID) [PMID 21832049]; ARID5A (IntAct/BioGRID) [PMID 32296183]; FHL2 (IntAct/BioGRID) [PMID 28514442, 33961781]; HGS (IntAct/BioGRID) [PMID 32296183]; IKBKG (IntAct/BioGRID) [PMID 20098747]; MED25 (IntAct/BioGRID) [PMID 32296183]; NISCH (IntAct/BioGRID) [PMID 28514442]; POGZ (IntAct/BioGRID) [PMID 32296183]; SDCBP (IntAct/BioGRID) [PMID 32296183]; SNRPC (IntAct/BioGRID) [PMID 32296183]; SPATA31A7 (IntAct/BioGRID) [PMID 32296183]; TOLLIP (IntAct/BioGRID) [PMID 21516116, 31515488]; VENTX (IntAct/BioGRID) [PMID 32296183]; YPEL3 (BioGRID) [PMID 32296183].